microRNA set: regulation of intracellular estrogen receptor signaling pathway
Species: Homo sapiens
Database: miEAA, miRPathDB GO Biological process mature

microRNAs (8):
- hsa-miR-125b-5p
- hsa-miR-223-3p
- hsa-miR-128-3p
- hsa-miR-205-5p
- hsa-miR-21-5p
- hsa-miR-155-5p
- hsa-miR-27a-3p
- hsa-miR-92a-3p
